Organism: Candidozyma auris
Source: Gene Ontology annotations
Aspect: molecular function
Evidence codes: IEA electronic annotation

Genes annotated directly (2):
- B9J08_001227: enables, IEA
- B9J08_003216: enables, IEA

GO term: oxygen sensor activity
Binding to and responding, e.g. by conformational change, to changes in the cellular level of oxygen (O2).
Identifier: GO:0019826
Parent terms: is a molecular sensor activity
